very long-chain fatty acid biosynthetic process
Drosophila melanogaster, Gene Ontology annotations

The chemical reactions and pathways resulting in the formation of a very long-chain fatty acid. A very long-chain fatty acid has an aliphatic tail containing more than 22 carbons.

Identifier: GO:0042761
Synonyms: very-long-chain fatty acid anabolism; very-long-chain fatty acid biosynthesis; very-long-chain fatty acid biosynthetic process; very-long-chain fatty acid formation; very-long-chain fatty acid synthesis
Parent terms: is a very long-chain fatty acid metabolic process; is a fatty acid biosynthetic process
Aspect: biological process
Evidence codes: IBA biological aspect of ancestor; IDA direct assay; IGI genetic interaction; IMP mutant phenotype; ISS sequence or structural similarity

Genes annotated directly (3):
- CG18609 (uncharacterized protein): involved in, IMP (part of cuticle development) PMID:37647401; IBA
- bond (james bond): involved in, IGI with SGD:S000000630, SGD:S000004364 PMID:18804373; IBA; ISS PMID:18804373
- eloF (elongase F): involved in, IDA PMID:17360514; IBA

Genes annotated directly: involved in, IBA (20):
- Baldspot (baldspot)
- CG16904 (uncharacterized protein)
- CG17821 (uncharacterized protein)
- CG30008 (uncharacterized protein)
- CG31141 (uncharacterized protein)
- CG31522 (uncharacterized protein)
- CG31523 (uncharacterized protein)
- CG33110 (uncharacterized protein)
- CG5326 (uncharacterized protein)
- CG6660 (uncharacterized protein)
- CG8534 (uncharacterized protein)
- CG9458 (uncharacterized protein)
- CG9459 (uncharacterized protein)
- Elo68alpha (Elongase 68alpha)
- Elo68beta (Elongase 68beta)
- Elovl7 (ELOVL fatty acid elongase 7)
- Hacd1 (3-hydroxyacyl-CoA dehydratase 1)
- Hacd2 (3-hydroxyacyl-CoA dehydratase 2)
- Sc2 (Sc2)
- sit (stuck in traffic)
